Organism: Homo sapiens
Source: Harmonizome dataset PFOCR Pathway Figure Associations 2023
Set type: pathway

Genes (24):
AR, BAD, BCAR1, BCL2L1, CASP3, CASP8, CASP9, CD82, CDH2, FMO2, FOS, IGF1R, IQGAP1, ITGA6, ITGB1, LAMA3, LAMC3, LYN, PEBP1, RB1, SORBS1, SRD5A1, STAT3, TNFSF10

Gene set: PMC3083340__F3
Top network affected by MAA (Pathway Figure Optical Character Recognition, )
Study: PMC3083340
Link: https://pfocr.wikipathways.org/figures/PMC3083340__F3.html
